Organism: Homo sapiens
Source: Harmonizome dataset PFOCR Pathway Figure Associations 2024
Set type: pathway
Association: protein-pathway associations extracted from figures in published literature
Measurement: association by literature curation

Genes (15):
- SNCA (synuclein alpha)
- HLA-DRA (major histocompatibility complex, class II, DR alpha)
- IFNG (interferon gamma)
- IL6 (interleukin 6)
- CCL2 (C-C motif chemokine ligand 2)
- STAT1 (signal transducer and activator of transcription 1)
- IL1B (interleukin 1 beta)
- ACE2 (angiotensin converting enzyme 2)
- CCL5 (C-C motif chemokine ligand 5)
- HLA-DRB5 (major histocompatibility complex, class II, DR beta 5)
- AGT (angiotensinogen)
- PTGS2 (prostaglandin-endoperoxide synthase 2)
- TNF (tumor necrosis factor)
- IRF7 (interferon regulatory factor 7)
- AKT1 (AKT serine/threonine kinase 1)

Gene set: PMC10487929__F9
Network connectivity pathway map of the downstream effects of simulated SARS-CoV-2 infection on the predicted activity of the NISP (Pathway Figure Optical Character Recognition, )
Study: PMC10487929
Link: https://pfocr.wikipathways.org/figures/PMC10487929__F9.html
